ZFP42 (ZFP42 zinc finger protein)
Homo sapiens, TransmiR v3, literature

Activated microRNAs (5):
- hsa-mir-302d: PMID 18725401
- hsa-mir-302c: PMID 18725401
- hsa-mir-302b: PMID 18725401
- hsa-mir-302a: PMID 18725401
- hsa-mir-367: PMID 18725401
